Organism: Mus musculus
Source: miEAA, GO Annotations indirect mature

microRNAs (15):
mmu-miR-1190 mmu-miR-129-5p mmu-miR-15a-5p mmu-miR-15b-5p mmu-miR-16-5p mmu-miR-1906 mmu-miR-1907 mmu-miR-195a-5p mmu-miR-1968-5p mmu-miR-214-3p mmu-miR-322-5p mmu-miR-497a-5p mmu-miR-709 mmu-miR-761 mmu-miR-883a-5p

microRNA set: integrin alphav-beta6 complex (GO:0034685)
